# epidermolysis bullosa with congenital localized absence of skin and deformity of nails

Organism: Xenopus tropicalis
Source: Alliance of Genome Resources disease annotations
Evidence codes: IEA electronic annotation

An autosomal dominant dystrophic epidermolysis bullosa characterized by severe blistering of skin and mucous membranes, congenital absence of skin on the lower extremities and congenital absence or deformity of nails that has material basis in heterozygous mutation in the COL7A1 gene on chromosome 3p21.31.

Associated genes (1):
- col7a1 (collagen type VII alpha 1 chain): implicated via orthology, IEA based on COL7A1 (Hsa)

Identifier: DOID:0111347
Synonyms: EBD, Bart type; epidermolysis bullosa dystrophica, Bart type
Parent terms: is a physical disorder; is a autosomal dominant dystrophic epidermolysis bullosa
